Disease: Essential Hypertension
Species: Homo sapiens
Database: DisGeNET, curated associations
UMLS: C0085580
Class: Disease or Syndrome

Associated genes (12):
- PTGIS (prostaglandin I2 synthase): score 0.63; CTD, GENOMICS_ENGLAND; 0 papers
- AGT (angiotensinogen): score 0.60; CTD, GENOMICS_ENGLAND; 1 papers
- AGTR1 (angiotensin II receptor type 1): score 0.60; CTD, GENOMICS_ENGLAND; 1 papers
- NOS3 (nitric oxide synthase 3): score 0.60; CTD; 0 papers
- ADD1 (adducin 1): score 0.40; CTD; 0 papers
- GNB3 (G protein subunit beta 3): score 0.40; CTD; 0 papers
- NOS2 (nitric oxide synthase 2): score 0.33; CTD; 0 papers
- RGS5 (regulator of G protein signaling 5): score 0.32; CTD; 0 papers
- ATP1B1 (ATPase Na+/K+ transporting subunit beta 1): score 0.31; CTD; 0 papers
- ECE1 (endothelin converting enzyme 1): score 0.31; CTD; 0 papers
- CYP3A5 (cytochrome P450 family 3 subfamily A member 5): score 0.30; CTD; 0 papers
- CALY (calcyon neuron specific vesicular protein): score 0.30; CTD; 1 papers
